SLCO1B3
Homo sapiens, Harmonizome dataset Pathway Commons Protein-Protein Interactions

solute carrier organic anion transporter family, member 1B3. This gene encodes a liver-specific member of the organic anion transporter family. The encoded protein is a transmembrane receptor that mediates the sodium-independent uptake of endogenous and xenobiotic compounds and plays a critical role in bile acid and bilirubin transport. Mutations in this gene are a cause of Rotor type hyperbilirubinemia. [provided by RefSeq, Feb 2012] (NCBI Entrez Gene Database, 28234)

Link: http://www.ncbi.nlm.nih.gov/gene/28234
Set type: interacting protein
Association: protein-protein associations from low-throughput or high-throughput protein-protein interaction data
Measurement: association by data aggregation

Genes (1):
- ALB (albumin)
